Organism: Candidozyma auris
Source: Gene Ontology annotations
Aspect: biological process
Evidence codes: IEA electronic annotation

Genes annotated directly (1):
- B9J08_004289: acts upstream of or within, IEA

GO term: IMP salvage
Any process which produces inosine monophosphate from derivatives of it, without de novo synthesis.
Identifier: GO:0032264
Parent terms: is a IMP biosynthetic process; is a purine ribonucleotide salvage
